Organism: Homo sapiens
Source: Harmonizome dataset GO Biological Process Annotations 2023
Set type: biological process
Association: gene-biological process associations from curated gene annotations
Measurement: association by literature curation

Genes (83):
- SCN3B (sodium voltage-gated channel beta subunit 3)
- ASIC4 (acid sensing ion channel subunit family member 4)
- SCN4A (sodium voltage-gated channel alpha subunit 4)
- ATP1A2 (ATPase Na+/K+ transporting subunit alpha 2)
- SCNN1G (sodium channel epithelial 1 subunit gamma)
- SLC24A2 (solute carrier family 24 member 2)
- SLC6A1 (solute carrier family 6 member 1)
- ATP1A1 (ATPase Na+/K+ transporting subunit alpha 1)
- PKD2 (polycystin 2, transient receptor potential cation channel)
- SLC6A16 (solute carrier family 6 member 16)
- NALCN (sodium leak channel, non-selective)
- ATP1B1 (ATPase Na+/K+ transporting subunit beta 1)
- SLC5A2 (solute carrier family 5 member 2)
- SLC6A6 (solute carrier family 6 member 6)
- ATP1B2 (ATPase Na+/K+ transporting subunit beta 2)
- SLC8A2 (solute carrier family 8 member A2)
- SLC6A9 (solute carrier family 6 member 9)
- SLC24A1 (solute carrier family 24 member 1)
- SLC6A11 (solute carrier family 6 member 11)
- SCN10A (sodium voltage-gated channel alpha subunit 10)
- SLC6A15 (solute carrier family 6 member 15)
- HCN1 (hyperpolarization activated cyclic nucleotide gated potassium channel 1)
- SLC12A3 (solute carrier family 12 member 3)
- FXYD2 (FXYD domain containing ion transport regulator 2)
- PKD2L1 (polycystin 2 like 1, transient receptor potential cation channel)
- SCN2B (sodium voltage-gated channel beta subunit 2)
- SLC9A1 (solute carrier family 9 member A1)
- SLC8A3 (solute carrier family 8 member A3)
- KCNK1 (potassium two pore domain channel subfamily K member 1)
- SLC24A3 (solute carrier family 24 member 3)
- SLC9C2 (solute carrier family 9 member C2 (putative))
- ATP4B (ATPase H+/K+ transporting subunit beta)
- ATP1A4 (ATPase Na+/K+ transporting subunit alpha 4)
- SLC6A14 (solute carrier family 6 member 14)
- SLC6A2 (solute carrier family 6 member 2)
- ASIC1 (acid sensing ion channel subunit 1)
- SLC6A13 (solute carrier family 6 member 13)
- SLC9A8 (solute carrier family 9 member A8)
- SCN1B (sodium voltage-gated channel beta subunit 1)
- SCN2A (sodium voltage-gated channel alpha subunit 2)
- SLC6A18 (solute carrier family 6 member 18)
- SLC9A3 (solute carrier family 9 member A3)
- SLC6A19 (solute carrier family 6 member 19)
- SLC4A8 (solute carrier family 4 member 8)
- SLC6A7 (solute carrier family 6 member 7)
- SLC8A1 (solute carrier family 8 member A1)
- SLC6A3 (solute carrier family 6 member 3)
- ATP1A3 (ATPase Na+/K+ transporting subunit alpha 3)
- SLC24A4 (solute carrier family 24 member 4)
- ASIC2 (acid sensing ion channel subunit 2)
- TPCN2 (two pore segment channel 2)
- HCN4 (hyperpolarization activated cyclic nucleotide gated potassium channel 4)
- SLC6A12 (solute carrier family 6 member 12)
- ATP12A (ATPase H+/K+ transporting non-gastric alpha2 subunit)
- SLC12A2 (solute carrier family 12 member 2)
- SLC9A5 (solute carrier family 9 member A5)
- ASIC5 (acid sensing ion channel subunit family member 5)
- ANO6 (anoctamin 6)
- HCN3 (hyperpolarization activated cyclic nucleotide gated potassium channel 3)
- SLC12A1 (solute carrier family 12 member 1)
- SLC9C1 (solute carrier family 9 member C1)
- SLC6A4 (solute carrier family 6 member 4)
- SCNN1A (sodium channel epithelial 1 subunit alpha)
- SCN5A (sodium voltage-gated channel alpha subunit 5)
- SLC9A9 (solute carrier family 9 member A9)
- ATP1B3 (ATPase Na+/K+ transporting subunit beta 3)
- SLC6A8 (solute carrier family 6 member 8)
- SCNN1D (sodium channel epithelial 1 subunit delta)
- SLC9A7 (solute carrier family 9 member A7)
- ATP4A (ATPase H+/K+ transporting subunit alpha)
- SLC6A17 (solute carrier family 6 member 17)
- SLC4A4 (solute carrier family 4 member 4)
- SLC5A1 (solute carrier family 5 member 1)
- SCN9A (sodium voltage-gated channel alpha subunit 9)
- SLC9A2 (solute carrier family 9 member A2)
- SCNN1B (sodium channel epithelial 1 subunit beta)
- TRPM4 (transient receptor potential cation channel subfamily M member 4)
- SLC9A4 (solute carrier family 9 member A4)
- SLC9A6 (solute carrier family 9 member A6)
- ASIC3 (acid sensing ion channel subunit 3)
- HCN2 (hyperpolarization activated cyclic nucleotide gated potassium and sodium channel 2)
- SCN4B (sodium voltage-gated channel beta subunit 4)
- SLC6A20 (solute carrier family 6 member 20)

Set: sodium ion transmembrane transport
A process in which a sodium ion is transported from one side of a membrane to the other by means of some agent such as a transporter or pore. (Gene Ontology, GO_0035725)
Link: http://amigo.geneontology.org/amigo/term/GO_0035725
